Organism: Homo sapiens
Source: Enrichr library Rummagene signatures
Set type: gene sets mined from supplementary tables of open-access papers
Resource: https://rummagene.com/

Labelled up (237):
ACAN, ACSF3, ADAMTS6, ADGRE2, ADGRE5, ADGRL3, ALDOA, ANAPC11, ANP32A, ANP32CP, APOBEC1, AQP8, AQP9, ARFGAP2, ARHGEF26, ARHGEF40, ARVCF, ASB9, ASH1L, ATP6V0E1, AURKA, BCAT1, BORCS6, BPNT1, BRCA1,
BRPF3, CA1, CA2, CA9, CACHD1, CADPS, CCT7, CDH24, CDK4, CDON, CELSR3, CEMIP, CEP135, CFI, CGREF1, CHD8, CHI3L1, CHIC1, CKAP5, CLCC1, CLEC4E, CNOT2, COBLL1, COL11A1, COL12A1,
COPS8, COXFA4, CSF3R, CSGALNACT1, CTSH, DAG1, DGKQ, DGKZ, DIDO1, DIS3L, DNMT3B, DPH2, DPP3, DSC3, DSG3, DYSF, ECT2, EFTUD2, EIF3C, EIF3CL, EIF4G1, ELN, ENOX2, ETV4, EVA1A,
EZH2, FABP6, FAM135A, FANCB, FAP, FBXO41, FDX2, FGR, FZD6, G3BP1, GMPS, GNB2, GPRASP1, GPS1, GRHL3, GRIN2B, HDAC6, HEATR5B, HELQ, HMGB1, HYAL2, IER2, IGF2, INO80, IPO4,
IPO5, IQCE, IRAG1, JADE3, JUN, KBTBD4, KCNC4, KIAA1549L, KLC4, KLK6, KRT80, KYAT1, LGALS8, LIN54, LMLN, LRCH1, LRP8, MAP1A, MASTL, MCM10, MCTP1, MDN1, ME1, MEFV, MEN1,
MEST, METTL13, MME, MMP7, MOAP1, MPG, MRM2, MTA2, MYCBP, MYO7A, NDRG3, NDUFA13, NEB, NEK11, NEK6, NFIA, NHS, NLN, NLRC4, NLRP3, NME1, NOTUM, NR2C1, NT5C3B, OAZ1,
ORC1, OSBPL9, PAICS, PARPBP, PCSK5, PCSK7, PLEKHG4, PLEKHG5, PPP4C, PSPH, PTK7, RACK1, RIN3, RPL18, RPL7, RPS6KL1, RUVBL2, SAMD3, SCN9A, SEC13, SEC16A, SEC61A2, SENP1, SF3B5, SGCD,
SH3TC2, SIL1, SIPA1, SLAIN1, SLBP, SLC16A4, SLC3A2, SLC4A11, SLC9B2, SLCO3A1, SNRPD2, SOX4, SPOCD1, SRCAP, STARD8, STT3A, SUN1, SVEP1, TAMM41, TAS2R19, TAS2R20, TAS2R30, TAS2R31, TAS2R33, TAS2R36,
TAS2R43, TAS2R45, TAS2R46, TAS2R50, TCF12, TGFBI, TGFBR1, TIMM50, TMEM184B, TMEM203, TMIGD1, TNC, TNFRSF19, TNFSF11, TNK2, TNS2, TOM1L1, TOP1MT, TRMT1, TRNT1, TTYH3, TUSC1, TWF1, UBA52, UBC,
UBE2D2, UBE2D3, UTP14A, UTP14C, WDR62, WDR90, WNT2, WNT5A, ZBTB10, ZBTB20, ZNF202, ZNF532

Gene list: PMC7695927-mmc2.xlsx-ST3-Up-Down PTs-Gene ID
Study: PMC7695927
